Smooth muscle cell, Glomerulus
Mus musculus, CellMarker 2.0

Cell Ontology: CL:0000192
Papers: Single-Cell Transcriptome Profiling of the Kidney Glomerulus Identifies Key Cell Types and Reactions to Injury. Journal of the American Society of Nephrology : JASN 2020 (PMID 32651223)
Tissue: Glomerulus
Condition: normal

Marker genes (3):
- Acta2 (actin alpha 2, smooth muscle, aorta): experiment (PMID 32651223)
- Myh11 (myosin, heavy polypeptide 11, smooth muscle): experiment (PMID 32651223)
- Tagln (transgelin): experiment (PMID 32651223)
